glucose 6-phosphate metabolic process
Schizosaccharomyces pombe, Gene Ontology annotations

The chemical reactions and pathways involving glucose 6-phosphate, a monophosphorylated derivative of glucose with the phosphate group attached to C-6.

Identifier: GO:0051156
Synonyms: glucose 6-phosphate metabolism
Parent terms: is a organophosphate metabolic process; is a carbohydrate derivative metabolic process
Child terms with annotated genes: pentose-phosphate shunt (11)
Aspect: biological process
Evidence codes: IBA biological aspect of ancestor; ISS sequence or structural similarity

Genes annotated directly (3):
- hxk2 (hexokinase 2): involved in, IBA
- pgi1 (glucose-6-phosphate isomerase): involved in, ISS; IBA
- hxk1 (hexokinase 1): involved in, IBA

Further genes annotated to more specific terms (11):
gcd1 gnd1 idn1 pgl1 rbk1 rki1 rpe1 SPOM_SPAC3C7.13C tal1 tkt1 zwf1
